Organism: Homo sapiens
Source: ChEA3 tissue library, heart
Content: genes co-expressed with the factor in samples of this tissue

Co-expressed genes (300):
FOSB, EGR2, NR4A2, NR4A1, ATF3, DUSP2, NR4A3, ZFP36, DNAJB1, ASTL, RP11-5P18.10, SELE, ZNF331, FOS, ZG16, HSPA1B, JUN, OTUD1, PPP1R15A, CSRNP1, BCAS2, TRIM74, CXCL2, HSPH1, RND1,
CD83, HSPA1A, RPS15AP16, HSPA6, CH507-42P11.8, MCL1, LINC02572, JUNB, ZFAND2A, HSP90AA1, DNAJA4, BHLHE40, OTUD7A, DUSP1, FUT1, RP11-383F6.1, DUSP8, ARC, TP53TG5, BNIPL, KLF4, BAG3, GEM, GCH1, NFIL3,
SLC19A2, HADHAP1, GPR3, ADH7, SOCS3, IER2, PIGA, RPL32P1, HBEGF, CLK1, AOC2, CX3CL1, CSF3, CHMP4BP1, SIRT4, CCL8, GOLGA8J, TRIB1, RP11-460E7.8, GIPC2, RRAD, BTG2, NRARP, PTGS2, SLC6A1,
USP2, ITPRIP, KLK14, KLF6, CD180, TIPARP, BIRC3, CREB5, LAG3, JUND, NFKBIZ, MAFF, ZFP36L2, CYP1A1, CCL4, POMZP3, RHOB, RASIP1, ADAMTS4, DNAJB4, HSPD1, TECRP1, RNF122, AC007325.1, SOX7,
UBC, FN3K, DGKD, SCARF1, TSPYL2, THBD, KRT8P41, SLC5A4, LTBP4, MYO15B, OASL, DLL4, SECTM1, ERICH4, ILKAP, ETS2, CXCL11, FOSL2, SLAMF1, RP11-344N10.4, CXCL3, ADCYAP1R1, C11orf96, USP36, GADD45B,
KLF10, DNAJB6, CCN1, CLEC1A, GPAT3, U2AF1, IER5, PTGER4, UBE2O, RGS1, CTD-2521M24.13, C2CD4B, HMGN2P19, NEURL3, ABRA, LONRF3, CCL2, KDM6B, FAM43A, FAHD2CP, SERTAD1, APOLD1, TAMALIN, RP11-309L24.4, USP9YP21,
IL6R, EGR3, CHORDC1, TENT5A, OPHN1, RPL35P6, ICAM1, DHRS12, SHANK3, AC055733.1, SNHG28, ATP6V1F, STOM, IRF1, ESAM, XIRP1, NFKBIA, RASSF1, AC093838.4, AREG, ACKR3, ZFAND5, ZNF658B, ZNF251, MYH7B,
TNFRSF6B, NPPC, SCML1, CITED1, SIK1, CH25H, ZC3H12A, RALGDS, BEST1, SDC4, SMTN, TOB1, EFCC1, GPR4, ACTR3B, POM121L7P, APBB3, CH17-296N19.1, PELI1, BCL3, CYTH1, RPS6KL1, UBE2D1, NOTCH1, RP11-641C17.2,
FFAR3, WASH7P, CLDND1, CNTN3, RET, DLL1, PHLDB1, PRMT9, HSPB1, BCL6B, IFIH1, PLPP3, ARMCX1, PITPNM2, CLEC9A, DTX1, RBM24, PCDHB4, PDCL3P5, LCP2, GRIN3A, TCHH, ZFP57, CA8, SKIC8,
IL1RN, IL33R, COL15A1, DUSP5, BATF3, ARAP3, PLSCR1, UBE2B, EOLA1, TCIM, B3GNT5, IRF7, TRAF1, MED22, RGS16, PIM3, PITPNC1, PLVAP, MT-CYB, VEGFA, MYH7, EIF1B, AC023271.1, GLA, HEYL,
SLC6A10P, NPR1, HES4, SCHIP1, INPP1, DENND4B, VSIG2, PPIF, MX2, CCL4L2, RP11-814E24.1, GZF1, STAG3L4, MAP3K14, SLC27A3, SBNO2, PFKFB2, S1PR1, HSPE1, RETREG1, AC255361.1, DOCK6, ATP1A3, TDRD10, GIMAP5,
IKZF5, LMX1B, SEMA3B, CD7, RP11-274B21.4, NPIPB3, MKNK2, GRM2, N4BP2L1, LOXHD1, ICOSLG, PLXDC1, MYO18A, CASP12, LMBR1L, BCL7A, NOS3, KMT2B, PRKACA, IRF2BP2, HCG4P11, CD55, FLCN, ELF1, CDIN1

Transcription factor: EGR1 (early growth response 1)
